one-carbon metabolic process
Rattus norvegicus, Gene Ontology annotations

The chemical reactions and pathways involving the transfer of one-carbon units in various oxidation states.

Identifier: GO:0006730
Synonyms: one carbon metabolic process; one carbon metabolism; one-carbon metabolism; one-carbon transfer metabolic process; one-carbon transfer metabolism
Parent terms: is a small molecule metabolic process
Child terms with annotated genes: tetrahydrofolate interconversion (14)
Aspect: biological process
Evidence codes: IBA biological aspect of ancestor; IEA electronic annotation; IEP expression pattern; ISO sequence orthology; ISS sequence or structural similarity

Genes annotated directly (10):
- Mthfd1-ps1 (methylenetetrahydrofolate dehydrogenase, cyclohydrolase and formyltetrahydrofolate synthetase 1, pseudogene 1): involved in, IEP PMID:14597174; IEA
- Shmt1 (serine hydroxymethyltransferase 1): involved in, ISO
- Gnmt (glycine N-methyltransferase): acts upstream of or within, ISO | involved in, IBA
- Sfxn1 (sideroflexin 1): acts upstream of, ISS; ISO
- Mthfd1l (methylenetetrahydrofolate dehydrogenase (NADP+ dependent) 1-like): involved in, IEA
- Aldh1l2 (aldehyde dehydrogenase 1 family, member L2): involved in, IEA
- Shmt2 (serine hydroxymethyltransferase 2): involved in, ISO
- Mthfd1 (methylenetetrahydrofolate dehydrogenase, cyclohydrolase and formyltetrahydrofolate synthetase 1): involved in, IEP PMID:14597174; IEA
- Sfxn3 (sideroflexin 3): acts upstream of, ISS; ISO
- Aldh1l1 (aldehyde dehydrogenase 1 family, member L1): involved in, IEA

Further genes annotated to more specific terms (8):
- Mthfd2 (methylenetetrahydrofolate dehydrogenase (NADP+ dependent) 2, methenyltetrahydrofolate cyclohydrolase)
- Mthfr (methylenetetrahydrofolate reductase)
- Dmgdh (dimethylglycine dehydrogenase)
- Tyms (thymidylate synthetase)
- Dhfr (dihydrofolate reductase)
- Mthfd2l (methylenetetrahydrofolate dehydrogenase (NADP+ dependent) 2-like)
- Sardh (sarcosine dehydrogenase)
- Mthfs (methenyltetrahydrofolate synthetase)
